Organism: Homo sapiens
Source: miEAA, miRTarBase mature

microRNAs (48):
hsa-miR-323a-3p, hsa-miR-6770-5p, hsa-miR-3662, hsa-miR-3916, hsa-miR-4789-3p, hsa-miR-4643, hsa-miR-4699-5p, hsa-miR-185-5p, hsa-miR-223-5p, hsa-miR-4251, hsa-miR-30a-5p, hsa-miR-188-5p, hsa-miR-3125, hsa-miR-466, hsa-miR-204-5p, hsa-miR-582-5p, hsa-miR-101-3p, hsa-miR-6832-3p, hsa-miR-510-3p, hsa-miR-1976, hsa-miR-154-5p, hsa-miR-3148, hsa-miR-302a-5p, hsa-miR-26a-5p, hsa-miR-15b-5p,
hsa-miR-6866-3p, hsa-miR-1914-5p, hsa-miR-548c-3p, hsa-miR-5684, hsa-miR-92a-3p, hsa-miR-4279, hsa-miR-494-3p, hsa-miR-26b-5p, hsa-miR-218-5p, hsa-miR-34a-5p, hsa-miR-3121-3p, hsa-miR-940, hsa-miR-211-5p, hsa-miR-548e-5p, hsa-miR-6867-5p, hsa-miR-8075, hsa-miR-3646, hsa-miR-1253, hsa-miR-6859-5p, hsa-miR-6504-3p, hsa-miR-6882-5p, hsa-miR-493-3p, hsa-miR-190a-3p

microRNA set: PPP1CC
